# peristalsis

Organism: Xenopus laevis
Source: Gene Ontology annotations
Aspect: biological process
Evidence codes: ISS sequence or structural similarity

A wavelike sequence of involuntary muscular contraction and relaxation that passes along a tubelike structure, such as the intestine, impelling the contents onwards.

Genes annotated directly (1):
- gdnf.L (glial cell derived neurotrophic factor L homeolog): acts upstream of or within, ISS

Identifier: GO:0030432
Parent terms: is a phasic smooth muscle contraction
